Phenotype: exocytic vesicle
Species: Drosophila melanogaster
Database: FlyBase phenotype annotations (phenotypic class, or the anatomical structure affected)

Genes whose perturbation gives this phenotype (1):
- Vrp1 (Verprolin 1): Vrp1<S1946> PMID:17419995
